Fetal Development-L1-MUC13 DMBT1 Positive Cells
Homo sapiens, Enrichr library Azimuth 2023

Set type: marker genes of a cell type
Resource: https://azimuth.hubmapconsortium.org/

Genes (9):
- KRT20 (keratin 20)
- MUC13 (mucin 13, cell surface associated)
- FER1L6 (fer-1 like family member 6)
- HNF4G (hepatocyte nuclear factor 4 gamma)
- CEACAM5 (CEA cell adhesion molecule 5)
- PHGR1 (proline, histidine and glycine rich 1)
- CDH17 (cadherin 17)
- ABCC3 (ATP binding cassette subfamily C member 3)
- HNF4A (hepatocyte nuclear factor 4 alpha)
